# primordial germ cell migration

Organism: Drosophila melanogaster
Source: Gene Ontology annotations
Aspect: biological process
Evidence codes: IDA direct assay; IEP expression pattern; IGI genetic interaction; IMP mutant phenotype; TAS traceable author statement

The orderly movement of a cell specialized to produce haploid gametes through the embryo from its site of production to the place where the gonads will form.

Genes annotated directly (43):
- 14-3-3epsilon (14-3-3epsilon): involved in, IMP PMID:22666326
- abd-A (abdominal A): involved in, IMP PMID:9435287; TAS PMID:9637912; TAS PMID:9988212
- Abd-B (Abdominal B): involved in, IMP PMID:9435287; TAS PMID:9637912
- AdamTS-A (ADAM metallopeptidase with thrombospondin type 1 motif A): involved in, IMP PMID:23536567
- byn (brachyenteron): involved in, TAS PMID:9637912
- Cerk (Ceramide kinase): involved in, IGI with Mulk PMID:22069480
- disp (dispatched): involved in, IGI with hh PMID:16256738; IGI with Hmgcr PMID:16256738
- dpp (decapentaplegic): involved in, IMP PMID:24551179
- faf (fat facets): involved in, TAS PMID:12814944
- foi (fear-of-intimacy): involved in, IMP PMID:15464587; IMP PMID:9435287; TAS PMID:9637912
- ftz (fushi tarazu): involved in, IMP PMID:9435287
- gus (gustavus): involved in, IMP PMID:12479811
- hh (hedgehog): involved in, IGI with disp PMID:16256738; IGI with Hmgcr PMID:16256738; IMP PMID:9435287
- hkb (huckebein): involved in, IMP PMID:9435287; TAS PMID:9988212
- Hmgcr (HMG Coenzyme A reductase): involved in, TAS PMID:12372264; IGI with hh PMID:16256738; IGI with disp PMID:16256738; IMP PMID:16256738; 3 more
- htl (heartless): involved in, IMP PMID:9435287; TAS PMID:9637912
- Invadolysin (invadolysin): involved in, IMP PMID:15557119
- lwr (lesswright): involved in, IMP PMID:24551179
- Mdr49 (Multi drug resistance 49): involved in, IMP PMID:19213920
- mim (missing-in-metastasis): involved in, IMP PMID:20385776
- mod(mdg4) (modifier of mdg4): involved in, IGI with wun2 PMID:11024164; IMP PMID:11024164
- Mulk (Multi-substrate lipid kinase): involved in, IGI with Cerk PMID:22069480
- nanos (nanos): involved in, TAS PMID:12655640; TAS PMID:12814944; TAS PMID:9988212
- nes (nessy): involved in, IGI with oys PMID:19864461
- opa (odd paired): involved in, IMP PMID:9435287
- oys (oysgedart): involved in, IGI with nes PMID:19864461
- pgc (polar granule component): involved in, IMP PMID:8953037
- Prx2 (Peroxiredoxin 2): involved in, IMP PMID:21316590
- pum (pumilio): involved in, IMP PMID:10559987; TAS PMID:12655640
- shg (shotgun): involved in, IMP PMID:21316590
- slam (slow as molasses): involved in, IMP PMID:12135929; TAS PMID:12372264
- srp (serpent): involved in, IMP PMID:9435287
- stai (stathmin): involved in, IMP PMID:11854423
- tin (tinman): involved in, IMP PMID:9435287; TAS PMID:9637912
- tkv (thickveins): involved in, IMP PMID:24551179
- tor (torso): involved in, IMP PMID:14602078
- Tre1 (Trapped in endoderm 1): involved in, IMP PMID:12242239; TAS PMID:12814944; IMP PMID:14691551; TAS PMID:15196560; 1 more
- trx (trithorax): involved in, IMP PMID:9435287; TAS PMID:9988212
- ttv (tout-velu): involved in, IMP PMID:17409068
- wntD (wnt inhibitor of Dorsal): involved in, IMP PMID:22069480
- wun (wunen): involved in, TAS PMID:12372264; IMP PMID:16301333; IEP PMID:8985246; TAS PMID:9637912; 1 more
- wun2 (wunen-2): involved in, IGI with wun PMID:11222152; IMP PMID:11222152; TAS PMID:12372264; IMP PMID:15342479
- zfh1 (Zn finger homeodomain 1): involved in, IMP PMID:9435287

Shown not to apply (2):
- hh : involved in, IDA PMID:19389345
- ttv : involved in, IMP PMID:19389345

Identifier: GO:0008354
Synonyms: embryonic germ cell migration
Parent terms: is a cell migration; part of gamete generation
Child terms with annotated genes: germ cell attraction (2); germ cell repulsion (2)
